# SB-217146-A

Organism: Homo sapiens
Source: Probes & Drugs

Targets (8):
- AKT2 (AKT serine/threonine kinase 2): inhibitor; biochemical pActivity 5.67
- CSNK1D (casein kinase 1 delta): inhibitor; biochemical pActivity 5.76
- DYNC1LI1 (dynein cytoplasmic 1 light intermediate chain 1): inhibitor; biochemical pActivity 5.81
- MAPK11 (mitogen-activated protein kinase 11): biochemical pActivity 5.7
- MAPK12 (mitogen-activated protein kinase 12): biochemical pActivity 5.7
- MAPK13 (mitogen-activated protein kinase 13): biochemical pActivity 5.7
- MAPK14 (mitogen-activated protein kinase 14): biochemical pActivity 5.7
- NQO1 (NAD(P)H quinone dehydrogenase 1): inhibitor; biochemical pActivity 5.7
